GO term: flavonol 3-sulfotransferase activity
Species: Mus musculus
Database: Gene Ontology annotations
Description: Catalysis of the reaction: 3'-phospho-5'-adenylyl sulfate + quercetin = adenosine 3',5'-diphosphate + H+ + quercetin 3-sulfate.
Identifier: GO:0047894
Synonyms: 3'-phosphoadenylyl-sulfate:quercetin 3-sulfotransferase activity; flavonol 3-sulphotransferase activity
Parent terms: is a sulfotransferase activity
Aspect: molecular function
Evidence codes: ISO sequence orthology

Genes annotated directly (2):
- Sult1a1 (sulfotransferase family 1A, phenol-preferring, member 1): enables, ISO
- Sult1e1 (sulfotransferase family 1E, member 1): enables, ISO
